Relations of Homo sapiens EXOC3-AS1 in curated interaction databases, through Pathway Commons

EXOC3-AS1 interacts with KRT40 (IntAct/BioGRID) [PMID 25416956]; SIAH1 (IntAct/BioGRID) [PMID 25416956]; TEAD4 (BioGRID) [PMID 27107012]; TRAF2 (IntAct/BioGRID/HPRD) [PMID 16189514, 25416956]; TRIM23 (IntAct/BioGRID) [PMID 25416956]; TRIP6 (IntAct/BioGRID/HPRD) [PMID 16189514, 25416956].